Organism: Mus musculus
Source: miEAA, GO Annotations indirect mature

microRNAs (10):
mmu-miR-149-5p mmu-miR-181a-5p mmu-miR-223-3p mmu-miR-297a-5p mmu-miR-301b-3p mmu-miR-30e-5p mmu-miR-340-5p mmu-miR-425-5p mmu-miR-758-3p mmu-miR-9-5p

microRNA set: regulation of intracellular calcium activated chloride channel activity (GO:1902938)
